# FOXJ2 (forkhead box J2)

Organism: Homo sapiens
Source: ChEA3 tissue library, osteoblast
Content: genes co-expressed with the factor in samples of this tissue

Co-expressed genes (300):
BACE1, WIPF2, WASF2, FBXO11, AMMECR1L, NHSL2, OTUD4, AADAT, KRAS, UBP1, PAK2, SLAIN2, CHAMP1, ZNF146, ATF7, RAB14, PITPNB, PPP3CB, SEC24B, NECTIN1, PAFAH1B1, SEC24D, ZMYND11, SPEN, MBTPS2,
TFCP2, STIM2, METTL4, FAR1, ZFP69B, MMGT1, KIF1B, SGPL1, RIMKLB, LATS1, RPRD2, PPP1R12A, BCL9, QSER1, CILK1, DLGAP4, ADNP, ADAMTS2, AFAP1, MED1, PTP4A1, FZD7, TMEM43, SMC5, ASNS,
POFUT1, KMT5B, NCOA6, PARVA, ZNF41, ACTR2, SLC7A1, PRDM2, FHIP2A, FAM120A, ZNF300, DESI2, PRPS1P2, ENTPD5, CREB3L2, NAV1, PPP2R5E, ZNF34, DAG1, CCDC47, PPP1R15B, SYNJ2, ZNF827, RP11-835E18.4, WDR82,
RBAK, MTHFD1L, SLC1A4, YY2, YAP1, UBQLN2, FKTN, SEC63, PROSER1, ZHX1, GALNT2, ZBTB21, SLC7A5, IPO8, NIPBL, ARHGAP35, DAGLA, LSM14A, IGLV5-52, AKT3, MED14, RAB7B, NUDT11, ZNF507, MTMR9,
KLHL20, NACAD, LTC4S, DLX5, STX2, GPR107, MAGEE1, MORC2, POLR3B, SMG7, NOD1, DSTNP1, DLX6, MICAL2, ZNF597, GPATCH8, C21orf140, C11orf24, TRMT13, NFYA, WAC, MBLAC2, CBLL1, USP7, DROSHA,
RC3H2, SYNJ1, PTPN21, RDX, IKZF5, VPS36, POGK, ANKH, CTTNBP2NL, JRKL, ZNF449, WDFY1, MARS1, TASOR2, ZFP69, TNFAIP1, RBFOX2, AC006449.1, AC006449.2, WASF1, SLC37A3, C22orf23, PDIK1L, LGR4, YWHAH,
SCYL2, CPEB2, CTCF, MTPN, OCRL, PCDHGB5, SETD2, ABRAXAS2, R3HDM1, EXOG, PLAC8L1, DNAH10OS, VN1R83P, PSAT1, TOR1B, ALDH1L2, ZNF454, LPGAT1, RP3-468K18.6, TMEM117, ZBED5, HIPK1, ATP11A, ATP2A2, SLC38A1,
EIF4G2, C5orf24, PRP4K, CCN2, KPNA3, AP1G1, CHSY1, FCF1P2, RALGAPB, FAM168B, GARS1, RHBDD1, THAP12, MAPK1IP1L, CALD1, FNBP1, WIZ, RAB39B, GSPT2, KLF6, ADSS2, TRAF5, USP14, GLYAT, SYPL1,
LDB2, PDLIM5, KLHL42, IREB2, PCDHGA2, PLEKHG4, ELMO2, ZNF662, GPHN, ARHGAP42, MTMR2, CCNT2, CAMSAP2, PRKD3, CALU, ANKRD52, TOP2B, HERC2P10, SLC7A6, BMPR2, ARPC5, RBBP6, KIAA0232, EYA2, ELMOD2,
PAWR, ZNF155, TMX3, VCL, PABIR1, HCN2, USP42, NAP1L3, MTF1, OCLM, CD101, PURB, YTHDC2, ZNF134, MAP4, WIPF1, TPM4, SOS1, UGDH, SGMS2, HNRNPDL, MAP4K5, ARCN1, OXSR1, KLHDC10,
XPNPEP1, RRBP1, PLEKHG2, FAM171A1, AKAP11, AMMECR1, GLT8D1, ATL1, STK38, TET3, ZFP3, ELOCP19, FGFRL1, PBRM1, EDIL3, BAG5, FLNA, AUTS2, GNG12, MYSM1, MAGED1, MAPK1, ALG6, GPR75, MFAP3,
KDM1B, PRKACB, PRKAA1, RAB6A, VCPKMT, PCDHGC3, RP1-272E8.1, TMEM131, YARS1, ZBED3, PHLDB2, DNM1L, ZDHHC5, SSH1, CCNJ, PRR16, SMURF1, SSR1, CLIC4, RANBP9, PDPK1, AKAP1, RPN2, ZNF45, ZFHX4
